# regulation of translational termination

Organism: Gallus gallus
Source: Gene Ontology annotations
Aspect: biological process
Evidence codes: IBA biological aspect of ancestor; IEA electronic annotation

Any process that modulates the frequency, rate or extent of translational termination.

Genes annotated directly (3):
- GSPT2 (G1 to S phase transition 2): involved in, IEA
- OGFOD1 (2-oxoglutarate and iron dependent oxygenase domain containing 1): involved in, IBA; IEA
- UPF1 (UPF1, RNA helicase and ATPase): involved in, IEA

Further genes annotated to more specific terms (1):
- JMJD4 (jumonji domain containing 4)

Identifier: GO:0006449
Parent terms: is a regulation of translation; is a regulation of protein-containing complex disassembly
Regulates: regulates translational termination
Child terms with annotated genes: positive regulation of translational termination (1)
